# type 2 immune response

Organism: Macaca mulatta
Source: Gene Ontology annotations
Aspect: biological process
Evidence codes: IBA biological aspect of ancestor; IEA electronic annotation

An immune response which is associated with resistance to extracellular organisms such as helminths and pathological conditions such as allergy, which is orchestrated by the production of particular cytokines, most notably IL-4, IL-5, IL-10, and IL-13, by any of a variety of cell types including T-helper 2 cells, eosinophils, basophils, mast cells, and nuocytes, resulting in enhanced production of certain antibody isotypes and other effects.

Genes annotated directly (4):
- BCL6B (BCL6B transcription repressor): involved in, IBA
- TRAF3IP2 (TRAF3 interacting protein 2): involved in, IEA
- FCER1A (Fc epsilon receptor Ia): involved in, IEA
- BCL6 (BCL6 transcription repressor): involved in, IBA

Further genes annotated to more specific terms (5):
- KMT2A (lysine methyltransferase 2A)
- GATA3 (GATA binding protein 3)
- MYB (MYB proto-oncogene, transcription factor)
- BATF (basic leucine zipper ATF-like transcription factor)
- MEN1 (menin 1)

Identifier: GO:0042092
Parent terms: is a immune response
Child terms with annotated genes: T-helper 2 cell differentiation (5)
